# hypohidrotic ectodermal dysplasia

Organism: Danio rerio
Source: Alliance of Genome Resources disease annotations
Evidence codes: IEA electronic annotation

An ectodermal dysplasia that is characterized by malformation of ectodermal (skin, hair, teeth and sweat glands) structures including hypotrichosis (sparseness of scalp and body hair), hypohidrosis (reduced ability to sweat), and hypodontia (congenital absence of teeth).

Associated genes (4):
- edar (ectodysplasin A receptor): implicated via orthology, IEA based on Edar (Mmu)
- lef1 (lymphoid enhancer binding factor 1): implicated via orthology, IEA based on LEF1 (Hsa)
- eda (ectodysplasin A): implicated via orthology, IEA based on Eda (Mmu)
- traf6 (TNF receptor-associated factor 6): implicated via orthology, IEA based on Traf6 (Mmu)

Further genes annotated to more specific terms (6):
edaradd ikbkg kdf1a kdf1b nfkbiaa nfkbiab

Identifier: DOID:14793
Parent terms: is a hypohidrosis; is a anodontia; is a ectodermal dysplasia; is a hypotrichosis
Child terms with annotated genes: ectodermal dysplasia and immune deficiency (3); ectodermal dysplasia 12 (2); ectodermal dysplasia 11A (1); ectodermal dysplasia 11B (1); ectodermal dysplasia 10A (1); ectodermal dysplasia 1 (1); ectodermal dysplasia 10B (1)
